Organism: Mus musculus
Source: miEAA, GO Annotations indirect mature

microRNAs (14):
mmu-miR-429-3p, mmu-miR-1930-5p, mmu-miR-369-3p, mmu-miR-204-5p, mmu-miR-297a-5p, mmu-miR-324-3p, mmu-miR-758-3p, mmu-miR-343, mmu-miR-1952, mmu-miR-200b-3p, mmu-miR-201-5p, mmu-miR-211-5p, mmu-miR-3059-5p, mmu-miR-200c-3p

microRNA set: glycolipid biosynthetic process (GO:0009247)
